# Natural killer cell, Liver, Hepatocellular Cancer

Organism: Homo sapiens
Source: CellMarker 2.0
Tissue: Liver
Condition: Hepatocellular Cancer

Marker genes (3):
- HLA-E (major histocompatibility complex, class I, E): experiment (PMID 32710922)
- NGK7: experiment (PMID 32710922)
- B3GAT1 (beta-1,3-glucuronyltransferase 1): reported as CD57; experiment (PMID 32002283, 34253573)

Cell Ontology: CL:0000623
Papers: A classification based on tumor budding and immune score for patients with hepatocellular carcinoma. Oncoimmunology 2020 (PMID 32002283) | Association of inflammatory biomarkers with clinical outcomes in nivolumab-treated patients with advanced hepatocellular carcinoma. Journal of hepatology 2020 (PMID 32710922) | Topological analysis of hepatocellular carcinoma tumour microenvironment based on imaging mass cytometry reveals cellular neighbourhood regulated reversely by macrophages with different ontogeny. Gut 2021 (PMID 34253573)
